Hepatitis C virus genotype 3 E1 protein
Homo sapiens, Enrichr library Virus-Host PPI P-HIPSTer 2020

Set type: human proteins that interact, or are predicted to interact, with a virus or viral protein
Resource: http://phipster.org/

Genes (35):
FASLG, STAT3, YWHAG, PFAS, SRC, GRB2, ENAH, DIAPH1, DAAM1, ESPN, FBXO11, FMNL1, EVL, RBM15, MEX3C, VARS1, NAF1, YWHAB, CD8A, WASF1, BAG3, SFN, YLPM1, NFATC4, YWHAZ,
YWHAQ, ARHGEF4, DIDO1, STAT1, YWHAH, ARHGEF11, SRPK2, EZR, YWHAE, PDE4D
